Organism: Homo sapiens
Source: Enrichr library GO Biological Process 2026
Set type: genes annotated to a Gene Ontology biological process
Resource: http://www.geneontology.org/

Genes (9):
- CYP51A1 (cytochrome P450 family 51 subfamily A member 1)
- HMGCR (3-hydroxy-3-methylglutaryl-CoA reductase)
- IFNG (interferon gamma)
- IFNGR1 (interferon gamma receptor 1)
- LRPAP1 (LDL receptor related protein associated protein 1)
- MYOCD (myocardin)
- SREBF2 (sterol regulatory element binding transcription factor 2)
- SRF (serum response factor)
- TNF (tumor necrosis factor)

Set: Negative Regulation of Amyloid-Beta Clearance (GO:1900222)
